# KOPARIN

Organism: Homo sapiens
Source: Harmonizome dataset DGIdb Drug Targets 2026
Set type: drug
Association: protein-drug associations by data aggregation and curation
Measurement: association by data aggregation

Genes (10):
ALOX15, RECQL, APEX1, HPGD, POLK, KDM4E, ALDH1A1, HSD17B10, MAPT, VDR

Link: https://dgidb.org/results?searchType=drug&searchTerms=KOPARIN
